microRNA set: response to muscle activity
Species: Homo sapiens
Database: miEAA, miRPathDB GO Biological process mature

microRNAs (3):
- hsa-miR-18a-5p
- hsa-miR-4720-3p
- hsa-miR-4804-3p
